Organism: Mus musculus
Source: Mouse Genome Informatics, Mammalian Phenotype annotations of single-gene genotypes

Genes whose perturbation gives this phenotype (1):
- Chst11 (carbohydrate sulfotransferase 11): Chst11<Gt(PT-1)1Wran>/Chst11<Gt(PT-1)1Wran> PMID:16079159

Phenotype: wide ilium
increased width of the broad, flaring portion of the hip bone, which is distinct at birth, but later fuses with the ischium and the pubis
Identifier: MP:0030849
Synonyms: increased iliac bone width; increased ilium width
Parent terms: is a abnormal ilium morphology
